ribonucleoside triphosphate catabolic process (GO:0009203)
Mus musculus, miEAA, GO Annotations indirect mature

microRNAs (6):
- mmu-miR-758-3p
- mmu-miR-26a-5p
- mmu-miR-19b-3p
- mmu-miR-17-5p
- mmu-miR-124-3p
- mmu-miR-149-5p
